Set: Focal Glomerulosclerosis
Species: Homo sapiens
Database: Harmonizome dataset DisGeNET Gene-Disease Associations
Link: https://www.disgenet.org/browser/0/1/0/C0017668
Set type: disease
Association: gene-disease associations curated from genetic association studies
Measurement: genetic association by data aggregation from genome-wide association and other genetic association studies

Genes (256):
NUP85, MTOR, S100A4, NPNT, VASP, TAGLN, E2F3, POMC, MPV17, NOS2, MTHFR, AGTR1, PAX2, G6PC1, CASP9, C3AR1, TIMP1, NARS2, YWHAZ, TBC1D8B, PAX8, RAC1, SNRPB, NOTCH1, ACTB,
CCR2, CSF2, MAPK1, MMP14, MYO1E, CP, PON1, CXCL1, APOE, TYRP1, YAP1, VEGFA, PLXNA3, HMOX1, REN, LIPC, TMEM63C, IL1B, CUBN, NOS1, VANGL2, ANK3, CAMK4, ALG13, FASLG,
SMARCAL1, LAMA5, PDLIM1, NFE2L2, PPARG, CD9, KLF4, NPHP1, NES, PODXL, SLC12A1, KRT20, CNKSR3, SMPDL3B, HHIP, MYH10, MYH1, CLCN5, RNF19A, ACTR3, CALB2, IL6, AGT, RARA, PCNA,
ITGAE, NPHS2, C1QL1, MAPK3, TGFB1, MMP9, STRIP1, ACACA, EGF, TLR4, LCN2, MUC1, CTLA4, ZMPSTE24, PTPRU, SYNPO, SDK1, KDM6A, COQ6, PLCE1, NUP205, HAVCR1, NEFH, SCARB2, LAMC2,
SCN7A, LMX1B, ECT2, ANGPT2, CRB2, IL18, TNF, WT1, ENPEP, SLC37A4, BCL2, CYP11B2, ADA2, FBXW7, COL4A5, B2M, LPA, GRAP2, PTPRO, COL4A3, MAFB, NRP2, AIMP2, MS4A1, SPP1,
CRH, PLEKHH2, ACE, CFH, LPL, HLA-DQA1, ATL1, TRPC6, RAP1GAP, CDC42, RAPGEF5, CD2AP, TLR2, UBD, LMNA, HPSE, PKD1, TYRO3, CHP1, SIRT1, DERL2, AHSA1, RHOV, POLDIP2, TRPC5,
PLB1, ACTA2, KEAP1, ILK, MMRN1, VLDLR, MMP2, MLYCD, VCAN, BCL2L1, GH1, CLCNKB, PLCG1, EPHB2, PDSS2, PIAS1, EDN1, ITGA3, THSD7A, F2RL1, PLA2G1B, NAGLU, KLF6, ARHGAP24, APOL1,
PLA2R1, SEC61A1, GABPA, ALB, WDR73, CCL2, EYA1, NUP160, BAK1, BSG, SGPL1, SELP, GNAQ, INF2, SLC12A3, NBAS, NUP93, CD80, PLG, MAPK14, MAGI1, IL1R1, LAMB2, CD40, CXCR4,
FN1, IL22, DMPK, IL1A, ITGB1, HP, MYH9, HNF1B, SNX9, COL4A1, TBPL1, CD40LG, NUP133, PDLIM2, HLA-A, CRK, SERPINE1, SERPINA3, CCL19, GDF15, CCN2, COX10, VPS33A, NUP107, BAX,
DDN, IL10, RPL17, COL4A4, SMAD7, PLAU, ACTN4, RPL23, BMS1, MANF, NPHP4, ANLN, AGTR2, PTPRC, UBA52, TRIM8, TGFBR2, TTC21B, KIRREL1, CD44, CASK, COL1A1, SLC5A2, NPHS1, COL8A1,
SIRPA, COQ8B, ZDHHC2, COL8A2, PKD2, RPL10A
